NAIF1 (nuclear apoptosis inducing factor 1)
Homo sapiens, ChEA3 tissue library, heart

Content: genes co-expressed with the factor in samples of this tissue

Co-expressed genes (300):
RIC8A, GLTP, DNAJC14, TMEM250, PI4K2A, ZDHHC5, GSS, ABCF2, GPAT4, CEP170B, RASA3, GALNS, YIF1A, TMEM115, ABHD15, CC2D1B, FTSJ1, NCDN, HPS6, CLSTN1, RBCK1, SKIC2, NAGPA, PEPD, SIRT7,
UBE2Z, RNF121, CYB561D1, CTTN, SRPRA, WDR46, TM9SF1, SMPD2, BLOC1S3, SLC27A4, SLC61A1, SLC35E4, ERGIC1, DOLK, BCAP31, BRMS1, TTC7A, PNPLA6, IRAK1, ALG1, SLC38A10, ZFYVE1, BSDC1, CARD19, HARS1,
DHX16, SLC35B2, CCM2, TBC1D20, TRAPPC3, VPS18, INTS5, AP2A1, NOL6, CANT1, SLC35F6, POLG, MOGS, SNX33, LDLRAP1, TBC1D9B, SLC15A4, TRIM35, NCLN, TRAF3, SURF4, STIMATE, TPRA1, RETREG2, PSMD2,
PEX16, EDEM2, NCSTN, CRK, TADA3, CAVIN1, TBCC, ALG12, GNA11, FRMD8, ARFIP2, RAB11FIP5, SLC35C1, SLC9D1, PEF1, UBTD1, TOR1A, DCTD, RABGGTA, PLOD3, TMEM150A, MED26, SLC52A2, TAX1BP3, CARD9,
TPD52L2, CLPTM1L, RNF113A, AP5Z1, MRPL49, TXNDC11, SLC66A1, ACVR1, VKORC1, ZNF319, PSMB5, YKT6, RPS6KA4, LMAN2, GMPPA, GFUS, NAGLU, TFIP11, LGALS1, YIF1B, ZDHHC24, COMMD5, APMAP, ATP6V1B2, STX5,
MVP, DRG2, SDF4, JOSD1, PYCR3, YDJC, SLC25A43, PLK3, SARS1, RER1, LRRC59, CDC42EP2, DGKQ, B4GALT2, SEC22C, UNC93B1, MPG, CCDC71, SCAMP4, BNIP1, ABCC1, COMT, NADK, GGCX, ZDHHC16,
HDLBP, ATP13A1, RAB5C, IL10RB, SUMF2, AAR2, SPHK2, SCAMP2, DDX49, TRMT61A, GPR108, RNF41, AP2S1, GRB2, YIPF1, SLC45A3, FEZ1, CTDP1, RPN1, FGFRL1, C1orf174, TCTA, EIF3I, B4GALT7, AMOTL2,
ORMDL3, TATDN2, MYO9B, COPRS, WSB2, SFXN3, TMEM185B, P4HB, GNPTG, C8orf76, IQSEC2, OGFOD3, ARF6, RPN2, SEC61A1, FKBPL, LRFN3, FICD, CIDECP1, CHMP7, ZFYVE28, ZNF408, ATP6V1H, TSPO, VPS26B,
HMGXB3, IMPDH1, PSMD3, BORCS8-MEF2B, GPX1, TOR1B, TRAPPC14, SYDE1, COPG1, BFAR, OSTF1, PIP5K1C, CPLANE2, RNPEP, PHETA2, AVEN, TSPAN17, MAN2B2, GMPPB, QSOX1, PARP3, SSH3, CYB561D2, TMEM43, KBTBD4,
TRIM65, PEX10, SIDT2, UBAP1, ZNF668, AKT1S1, ARPC3, ZNF783, CD320, EXT2, LZTR1, SLC39A7, MRPL18, SNPH, TMEM184B, TFE3, SNX12, NIBAN2, QSOX2, AMFR, TUBGCP2, XBP1, CD99, SLC66A3, CTU2,
SRXN1, TMED2, TMBIM1, SIGMAR1, STX2, SMIM3, MAPK3, ABCC10, EIPR1, PXDC1, PDE6D, GAA, SLC12A4, CD151, LRRC8E, TMEM165, MEIS3P1, MSANTD3, PLIN3, DTD2, ATP8B2, DUSP14, DCUN1D5, CLPTM1, TNIP2,
DEGS1, MGAT4B, DAGLB, SEC13, IGHMBP2, WRAP73, ASL, TRIM26, ZNHIT1, SNAPC2, DNASE2, NAGK, SLC39A3, IP6K1, MAPKAP1, PHLDA3, RMDN3, NMRAL1, CTIF, XPO6, PIGV, NPR2, TMCO4, TSPAN31, OSBPL5
